L-proline metabolic process
Pseudomonas aeruginosa PAO1, Gene Ontology annotations

The chemical reactions and pathways involving proline (pyrrolidine-2-carboxylic acid), a chiral, cyclic, nonessential alpha-amino acid found in peptide linkage in proteins.

Identifier: GO:0006560
Synonyms: proline metabolism
Parent terms: is a proteinogenic amino acid metabolic process
Child terms with annotated genes: L-proline catabolic process (1); L-proline biosynthetic process (4)
Aspect: biological process
Evidence codes: IDA direct assay; IEA electronic annotation

Genes annotated directly (1):
- PA1252 (bifunctional Delta(1)-pyrroline-2-carboxylate/Delta(1)-piperideine-2-carboxylate reductase): involved in, IDA PMID:24649405; IDA PMID:24980702; IDA PMID:27929065; IEA

Further genes annotated to more specific terms (4):
- proA (gamma-glutamyl phosphate reductase)
- proB (gamma-glutamyl kinase)
- proC (pyrroline-5-carboxylate reductase)
- putA (bifunctional proline dehydrogenase/pyrroline-5-carboxylate dehydrogenase)
